Compound: VIDUPIPRANT
Species: Homo sapiens
Database: DSigDB
Evidence: ChEMBL activity

Targets (1):
- PTGDR2 (prostaglandin D2 receptor 2)
